# Choriocapillaris cell, Choriocapillaris

Organism: Homo sapiens
Source: CellMarker 2.0
Tissue: Choriocapillaris
Condition: normal

Marker genes (1):
- CA4 (carbonic anhydrase 4): review (PMID 34280556)

Papers: Exploring the choroidal vascular labyrinth and its molecular and structural roles in health and disease. Progress in retinal and eye research 2021 (PMID 34280556)
